# EPHA3 (EPH receptor A3)

Organism: Homo sapiens
Source: KEA3, mentha library
Content: binding partners from mentha

Interacting proteins (31):
CTDSP2, LRRIQ1, TMEM231, SRC, RUFY1, EFNA1, EFNB2, HLA-DRA, EFNA5, DUSP18, FYN, EFNB1, STYX, ADAM10, EPHA7, RBM18, CDKN2A, SIRAL1, MTMR11, TPTE, EFNA4, DUSP21, ABL1, ILKAP, SRPK1,
EFNA3, CALM3, CRK, SLAMF1, TP53, CEACAM21
